Organism: Homo sapiens
Source: Enrichr library PFOCR Pathways 2023
Set type: genes read from a pathway figure of a published paper
Resource: https://pfocr.wikipathways.org/

Genes (9):
AMBRA1, ATG101, ATG13, ATG14, LAMP2, RAB24, ULK1, WIPI1, WIPI2

Gene set: PMC4580722 F1
Study: PMC4580722
